Organism: Drosophila melanogaster
Source: Gene Ontology annotations
Aspect: biological process
Evidence codes: TAS traceable author statement

Genes annotated directly (8):
- Abd-B (Abdominal B): involved in, TAS PMID:11598957; TAS PMID:12742168
- dpp (decapentaplegic): involved in, TAS PMID:11598957; TAS PMID:12742168
- Mad (Mothers against dpp): involved in, TAS PMID:11598957
- Med (Medea): involved in, TAS PMID:11598957
- put (punt): involved in, TAS PMID:11598957
- shn (schnurri): involved in, TAS PMID:11598957
- tkv (thickveins): involved in, TAS PMID:11598957
- tsh (teashirt): involved in, TAS PMID:11598957; TAS PMID:12742168

GO term: negative regulation of salivary gland boundary specification
Any process that stops, prevents, or reduces the frequency, rate or extent of salivary gland determination.
Identifier: GO:0045705
Synonyms: down regulation of salivary gland determination; down-regulation of salivary gland determination; downregulation of salivary gland determination; negative regulation of salivary gland determination
Parent terms: is a regulation of salivary gland boundary specification; is a negative regulation of developmental process; is a negative regulation of multicellular organismal process
Regulates: negatively regulates salivary gland boundary specification
